Organism: Caenorhabditis elegans
Source: WormBase phenotype annotations

Genes whose perturbation gives this phenotype (67):
- 21ur-15611 (ncRNA): (allele) WBPaper00035194
- 21ur-8828 (ncRNA): (allele) WBPaper00035194
- ant-1.3 (ADP/ATP translocase): (RNAi) WBPaper00029258
- bli-1 (Cuticle collagen bli-1): (allele) WBPaper00000031; (allele) WBPaper00000465; (allele) WB:WBVar00143615; 4 more
- bli-2 (Nematode cuticle collagen N-terminal domain-containing protein): (allele) WBPaper00000031; (RNAi) WBPaper00005654; (RNAi) WBPaper00006395
- bli-3 (Dual oxidase 1): (allele) WBPaper00000031; (RNAi) WBPaper00004402; (RNAi) WBPaper00006395; 4 more
- bli-4 (Endoprotease bli-4): (allele) WBPaper00001439
- bli-5 (Kunitz-type protein bli-5): (allele) WBPaper00000031; (RNAi) WBPaper00005654; (RNAi) WBPaper00006395; 1 more
- bli-6 (Nematode cuticle collagen N-terminal domain-containing protein): (allele) WBPaper00000914; (allele) WB:WBVar00088999; (allele) WB:WBVar00242675
- C06A1.8 (ncRNA): (RNAi) WBPaper00024497
- C06A1.9 (ncRNA): (RNAi) WBPaper00024497
- C25H3.7 (GST_C_6 domain-containing protein): (RNAi) WBPaper00029258
- capg-2 (CAP-G condensin subunit): (RNAi) WBPaper00024497
- cdc-42 (Cell division control protein 42 homolog): (RNAi) WBPaper00024497
- cdc-48.1 (Transitional endoplasmic reticulum ATPase homolog 1): (RNAi) WBPaper00024497
- cdk-1 (Cyclin-dependent kinase 1): (RNAi) WBPaper00024497
- chtl-1 (Choline transporter-like protein 1): (RNAi) WBPaper00029258
- clr-1 (Receptor-type tyrosine-protein phosphatase;protein-tyrosine-phosphatase): (RNAi) WBPaper00024497
- col-39 (Cuticle collagen 39): (RNAi) WBPaper00029258
- col-79 (Putative cuticle collagen 79): (RNAi) WBPaper00029258
- col-80 (Putative cuticle collagen 80): (RNAi) WBPaper00029258
- cuti-1 (Protein cuti-1): (RNAi) WBPaper00033062
- doxa-1 (Dual oxidase maturation factor 1): (allele) WBPaper00041607; (RNAi) WBPaper00041607
- dph-2 (2-(3-amino-3-carboxypropyl)histidine synthase subunit 2): (allele) WBPaper00000031; (allele) WB:WBVar00143615; (RNAi) WBPaper00029258
- duox-2 (NAD(P)H oxidase (H2O2-forming)): (RNAi) WBPaper00004402; (RNAi) WBPaper00006395; (RNAi) WBPaper00004841; 2 more
- ect-2 (Protein ECT2): (RNAi) WBPaper00024497
- egl-43 (Zinc finger protein egl-43): (RNAi) WBPaper00024497
- ego-2 (BRO1 domain-containing protein): (RNAi) WBPaper00024497
- etr-1 (RRM domain-containing protein): (RNAi) WBPaper00029258
- F46H5.11 (Nucleotide-diphospho-sugar transferase domain-containing protein): (RNAi) WBPaper00026841
- F53G12.18 (Nematode cuticle collagen N-terminal domain-containing protein): (RNAi) WBPaper00004841
- F53G12.4 (LisH domain-containing protein): (RNAi) WBPaper00004402
- F55F8.2 (ATP-dependent RNA helicase): (RNAi) WBPaper00024497
- F56D1.17 (ncRNA): (RNAi) WBPaper00024497
- fkh-6 (Forkhead transcription factor fkh-6): (RNAi) WBPaper00024497
- garr-1 (putative H/ACA ribonucleoprotein complex subunit 1-like protein): (RNAi) WBPaper00024497
- glf-1 (Amine oxidase domain-containing protein): (allele) WBPaper00035194
- grd-1 (Ground-like domain-containing protein): (RNAi) WBPaper00026841
- grd-7 (Ground-like domain-containing protein): (RNAi) WBPaper00026841
- gtf-2H1 (BSD domain-containing protein): (RNAi) WBPaper00024497
- ifb-1 (Intermediate filament protein ifb-1): (RNAi) WBPaper00024497
- K04F10.8 (ncRNA): (allele) WBPaper00001439
- lag-1 (Suppressor of hairless protein homolog): (RNAi) WBPaper00005654
- mig-6 (Papilin): (RNAi) WBPaper00024497
- mlt-7 (Peroxidase mlt-7 light chain): (allele) WBPaper00041607; (RNAi) WBPaper00005654; (RNAi) WBPaper00041607; 1 more
- mrp-5 (Multidrug resistance-associated protein 5): (RNAi) WBPaper00006395
- mtm-3 (Phosphatidylinositol-3,5-bisphosphate 3-phosphatase MTMR3): (RNAi) WBPaper00024497
- ncbp-1 (Nuclear cap-binding protein subunit 1): (RNAi) WBPaper00024497
- npp-9 (Nuclear Pore complex Protein): (RNAi) WBPaper00024497
- prp-19 (Pre-mRNA-processing factor 19): (RNAi) WBPaper00024497
- prp-21 (uncharacterized protein): (RNAi) WBPaper00024497
- ptr-3 (SSD domain-containing protein): (RNAi) WBPaper00026841
- qid-6: (allele) WBPaper00006110
- rab-10 (Ras-related protein Rab-10): (RNAi) WBPaper00024497; (RNAi) WBPaper00029258
- rpl-23A.2 (Large ribosomal subunit protein uL23B): (RNAi) WBPaper00024497
- scc-1 (Sister chromatid cohesion protein 1): (RNAi) WBPaper00024497
- smc-3 (Structural maintenance of chromosomes protein 3): (RNAi) WBPaper00024497
- smo-1 (Small ubiquitin-related modifier): (RNAi) WBPaper00024497
- srpa-68 (Signal recognition particle subunit SRP68): (RNAi) WBPaper00024497
- stim-1 (Stromal interaction molecule 1): (RNAi) WBPaper00024497
- tsp-15 (Tetraspanin-15): (allele) WBPaper00024872; (RNAi) WBPaper00024872
- txdc-9 (Thioredoxin domain-containing protein 9): (RNAi) WBPaper00024497
- vha-15 (putative V-type proton ATPase subunit H 2): (RNAi) WBPaper00005654
- Y48G1C.8 (DUF7747 domain-containing protein): (RNAi) WBPaper00026635
- Y57G11C.31 (Nucleotide-diphospho-sugar transferase domain-containing protein): (RNAi) WBPaper00006395
- ztf-3 (C2H2-type domain-containing protein): (RNAi) WBPaper00006395
- zyg-1 (putative serine/threonine-protein kinase zyg-1): (allele) WBPaper00000031

Phenotype: blistered
Fluid-filled blisters appear on the cuticle.
Identifier: WBPhenotype:0000025
Parent terms: is a cuticle morphology variant
